positive regulation of DNA demethylation (GO:1901537)
Mus musculus, miEAA, GO Annotations indirect mature

microRNAs (16):
mmu-let-7b-5p, mmu-miR-1195, mmu-miR-1199-5p, mmu-miR-139-5p, mmu-miR-17-5p, mmu-miR-181a-5p, mmu-miR-297a-5p, mmu-miR-3082-5p, mmu-miR-3089-5p, mmu-miR-324-3p, mmu-miR-340-5p, mmu-miR-34b-5p, mmu-miR-363-5p, mmu-miR-5135, mmu-miR-665-3p, mmu-miR-876-5p
